Organism: Macaca mulatta
Source: Gene Ontology annotations
Aspect: biological process
Evidence codes: IEA electronic annotation

Genes annotated directly (1):
- HAND2 (heart and neural crest derivatives expressed 2): involved in, IEA

GO term: positive regulation of semaphorin-plexin signaling pathway
Any process that activates or increases the frequency, rate or extent of semaphorin-plexin signaling pathway.
Identifier: GO:2001262
Synonyms: positive regulation of semaphorin-plexin signalling pathway
Parent terms: is a positive regulation of signal transduction; is a regulation of semaphorin-plexin signaling pathway
Regulates: positively regulates semaphorin-plexin signaling pathway
